Organism: Homo sapiens
Source: Enrichr library Achilles fitness
Set type: genes whose shRNA knockdown changes the fitness of a cancer cell line more than in other lines
Resource: http://www.broadinstitute.org/achilles

Fitness increased (65):
HNRNPC, PRPF38B, CAPN11, ATP6V0A1, SLC25A27, PRPF8, SRCAP, KIF5B, SRSF3, NPC2, MTA1, CDK9, CHAF1A, EFNA2, PTPRF, SLCO4A1, IGF2BP1, RPS29, OTUB2, AKAP10, MFAP1, HRK, P2RY11, CCNI, C1QBP,
CBFB, CYP11B2, EIF5A, HCN1, CHRNG, KLK1, DPF2, PEX11B, ARID1A, ADAMTS18, TENM1, ELAC2, DSCAM, HOXA9, PPAN-P2RY11, ITGA2B, NFRKB, RGS4, MED14, CLASP2, UBE2L3, NEB, GATAD2A, COX8A, PSMB5,
EFHD1, CYBRD1, OR6B3, TWNK, CHST14, POU2F3, PPP4C, EOMES, CDC5L, GNE, ZFR, ACTL6A, NDUFB7, LAMA3, PTGER3

Fitness decreased (104):
ABO, ADD1, ADGRG6, AGAP3, AK8, ALG13, ARF4, ARF5, ARPC4, ARPC4-TTLL3, AVIL, BST1, BTNL3, CACNA1F, CACNA2D4, CCL26, CCNL1, CCR8, CD209, CD3G, CTNNB1, CX3CR1, CYB561, CYP2R1, DELEC1,
DMRT3, DNAJC7, DNASE1L2, DPP7, DRP2, DTX3L, EFCAB11, EGFL6, EIF3J, FBXW2, FURIN, GSDME, HIPK1, HLX, HNF1B, HTR6, ITGAV, ITPKA, KCNA6, KCNIP4, KHDRBS1, LPAR1, LPAR3, LRP11, MAB21L2,
MAX, MDM4, MPO, MS4A14, MTHFD2, NAPEPLD, NAPG, NEFL, NES, NINJ2, NRIP3, OPN5, OR3A1, OR3A2, PAWR, PCDH15, PCDHGA11, PCDHGA5, PCDHGC3, PIGK, PLAAT1, PPP1R10, PRKDC, PTGS2, RAB28,
RAB5B, RASGRP3, RBBP6, RGS9, SCN1A, SLC25A13, SLC30A8, SNRNP27, SOAT2, SPHK1, SRP19, SRPRB, SSTR1, ST7, STRN4, SUPT16H, TAS2R42, TBC1D2B, TCN2, TMEM126B, TNFRSF17, TRPM3, UBE2D2, UGT2B15, ULBP3,
UMODL1, ZIM2, ZNF460, ZNF513

Gene set: SLR24-kidney
